Organism: Homo sapiens
Source: TFLink, small-scale evidence

Targets (5):
- PTPA (protein phosphatase 2 phosphatase activator): inferred by curator [TRRUST]; PMID 29087512, 21233840
- PTGER2 (prostaglandin E receptor 2): inferred by curator [TRRUST]; PMID 18419541, 29087512
- PTGER4 (prostaglandin E receptor 4): inferred by curator [TRRUST]; PMID 18419541, 29087512
- PTGS2 (prostaglandin-endoperoxide synthase 2): inferred by curator [TRRUST]; PMID 18419541, 29087512
- PTPRA (protein tyrosine phosphatase receptor type A): inferred by curator [TRRUST]; PMID 29087512, 21233840

Transcription factor: SETBP1 (SET binding protein 1)
